Organism: Homo sapiens
Source: Probes & Drugs

Targets (7):
- CACNA1S (calcium voltage-gated channel subunit alpha1 S): cellular pActivity 6.22
- NR3C2 (nuclear receptor subfamily 3 group C member 2): cellular pActivity 7.34
- CACNA1D (calcium voltage-gated channel subunit alpha1 D): cellular pActivity 6.22
- CACNA1C (calcium voltage-gated channel subunit alpha1 C): cellular pActivity 6.22
- PGR (progesterone receptor): biochemical pActivity 6.12
- AR (androgen receptor): biochemical pActivity 5.9
- NR3C1 (nuclear receptor subfamily 3 group C member 1): biochemical pActivity 5.49

Compound: PD119357
